Generation of second messenger molecules
Homo sapiens, miEAA, miRPathDB Reactome mature

microRNAs (3):
- hsa-miR-204-5p
- hsa-miR-6832-3p
- hsa-miR-7109-3p
